GO term: THO complex
Organism: Sus scrofa
Source: Gene Ontology annotations
Aspect: cellular component
Evidence codes: IBA biological aspect of ancestor; IEA electronic annotation
The THO complex is a nuclear complex that is required for transcription elongation through genes containing tandemly repeated DNA sequences. The THO complex is also part of the TREX (TRanscription EXport) complex that is involved in coupling transcription to export of mRNAs to the cytoplasm. In S. cerevisiae, it is composed of four subunits: Hpr1p, Tho2p, Thp1p, and Mft1p, while the human complex is composed of 7 subunits.
Identifier: GO:0000347
Parent terms: is a nuclear protein-containing complex
Child terms with annotated genes: THO complex part of transcription export complex (5)

Genes annotated directly (4):
- THOC1 (THO complex subunit 1): part of, IEA
- THOC2 (THO complex subunit 2): part of, IEA
- THOC5 (THO complex subunit 5): part of, IEA
- THOC6 (THO complex subunit 6): part of, IBA

Further genes annotated to more specific terms (2):
THOC3, THOC7
